GSC2 (Saccharomyces cerevisiae): relations recorded in curated interaction databases

GSC2 interacts with CBR1 (IntAct/BioGRID) [PMID 16554755]; SKP1 (IntAct) [PMID 19882662]; TOM1 (BioGRID) [PMID 27552055].